GTP cyclohydrolase I deficiency
Homo sapiens, Enrichr library Rare Diseases AutoRIF ARCHS4 Predictions

Set type: genes associated with a disease
Resource: https://amp.pharm.mssm.edu/geneshot/

Genes (200):
A1BG, A1CF, ABCB4, ABCC2, ABCC6, ABCG5, ABCG8, ACOT12, ACOX2, ACSM2A, ACSM2B, ACSM5, ADH1A, ADH1C, ADH4, ADH6, AFM, AGMAT, AGT, AGXT, AGXT2, AHSG, AKR1C4, ALB, ALDH4A1,
AMBP, AMDHD1, ANG, ANGPTL3, APCS, APOA2, APOA5, APOC1, APOC2, APOC3, APOC4, APOC4-APOC2, APOF, APOH, APOM, ARG1, ASGR1, ASGR2, BAAT, BDH1, BHMT, BHMT2, C2orf72, C3, C3P1,
C4A, C4BPA, C4BPB, C5, C6, C8A, C8B, C9, CFB, CFHR1, CFHR2, CFHR3, CFHR4, CFHR5, CFI, CIDEB, CPB2, CPN1, CPN2, CRYAA, CYP2A6, CYP2B6, CYP2C8, CYP2C9, CYP2D6,
CYP2E1, CYP4A11, CYP4A22, CYP8B1, DMGDH, DPYS, EHHADH, F10, F11, F12, F13B, F2, F5, F7, F9, FGA, FGB, FGG, FGL1, FMO3, FMO5, FTCD, G6PC1, GBP7, GC,
GCKR, GJB1, GLYAT, GLYATL1, GLYCTK, GNMT, GYS2, HABP2, HAO1, HAO2, HGD, HGFAC, HLF, HNF4A, HP, HPN, HPR, HPX, HRG, HSD17B6, HYAL1, IGFALS, INHBC, ITIH1, ITIH2,
ITIH3, ITIH4, KNG1, MASP2, MAT1A, MBL2, MLANA, MLXIPL, MST1, MST1P2, MTND4P20, NR1H4, NR1I2, ORM1, ORM2, OTC, PAH, PGLYRP2, PIPOX, PLG, PLGLB2, PON1, PON3, PROC, PRODH2,
RBP4, RBP5, RDH16, RGN, RP4-608O15.3, RP5-966M1.6, SAA4, SARDH, SDS, SEC16B, SERPINA1, SERPINA10, SERPINA11, SERPINA4, SERPINA5, SERPINA7, SERPINC1, SERPIND1, SERPINF2, SHMT1, SLC10A1, SLC13A5, SLC17A2, SLC22A1, SLC22A7,
SLC24A5, SLC25A47, SLC27A5, SLC28A1, SLC2A2, SLC38A3, SLCO1B1, SMLR1, SULT2A1, TAT, TDO2, TF, TFR2, TM4SF5, TMEM176A, TMPRSS6, UGT1A1, UGT1A4, UGT2B10, UGT2B15, UGT2B4, UGT2B7, UPB1, UROC1, VTN
